KDM4B (lysine demethylase 4B) (part 1 of 3)
Homo sapiens, TFLink, small- and large-scale evidence

Targets (8074):
AAAS, AAK1, AAMDC, AAMP, AANAT, AAR2, AARS1, AARS2, AARSD1, AASDH, ABCA1, ABCA2, ABCA3, ABCA5, ABCA7, ABCB10, ABCB6, ABCB8, ABCB9, ABCC12, ABCC5, ABCD1, ABCD3, ABCD4, ABCF1,
ABCF2, ABCF3, ABHD11, ABHD13, ABHD14A-ACY1, ABHD14B, ABHD15, ABHD16A, ABHD17A, ABHD17B, ABHD18, ABHD3, ABI1, ABITRAM, ABL1, ABL2, ABLIM2, ABLIM3, ABRAXAS2, ABT1, ABTB1, ABTB2, ABTB3, ACAA1, ACACA,
ACAD10, ACAD11, ACAD8, ACAD9, ACADM, ACADSB, ACAP2, ACAP3, ACAT1, ACBD3, ACBD4, ACBD5, ACBD6, ACBD7, ACD, ACER2, ACER3, ACHE, ACIN1, ACKR2, ACLY, ACO2, ACOT11, ACOT13, ACOT8,
ACOX1, ACOX3, ACP2, ACP6, ACRBP, ACSF3, ACSL3, ACSL6, ACSS2, ACTB, ACTL6B, ACTL8, ACTN1, ACTN2, ACTN3, ACTN4, ACTR10, ACTR1B, ACTR2, ACTR3, ACTR3B, ACTR3C, ACTR5, ACTR6, ACTR8,
ACVR1, ACVR2A, ACVR2B, ACY1, ACYP1, ACYP2, ADAM10, ADAM11, ADAM17, ADAM22, ADAM9, ADAMTS10, ADAMTS14, ADAMTS3, ADAMTS6, ADAMTS7, ADAMTSL4, ADAMTSL5, ADAP2, ADARB1, ADAT1, ADAT2, ADAT3, ADCK1, ADCK5,
ADCY7, ADCYAP1, ADD1, ADD2, ADGRB3, ADGRE3, ADGRG1, ADGRG3, ADGRG5, ADGRL1, ADGRV1, ADH5, ADHFE1, ADI1, ADIPOR1, ADISSP, ADK, ADNP, ADO, ADORA2A, ADPRHL1, ADPRM, ADPRS, ADSL, ADSS1,
ADSS2, AFF4, AFG1L, AFG2A, AFG2B, AFG3L2, AFMID, AFTPH, AGA, AGAP1, AGAP3, AGBL2, AGBL3, AGFG1, AGFG2, AGGF1, AGK, AGL, AGO1, AGO2, AGO3, AGO4, AGPAT1, AGPAT2, AGPAT3,
AGPAT4, AGPS, AGRN, AGTPBP1, AGTRAP, AHCTF1, AHCYL1, AHCYL2, AHI1, AHSA1, AHSA2P, AIDA, AIG1, AIRIM, AJUBA, AK1, AK2, AK3, AK4, AK7, AK9, AKAP1, AKAP10, AKAP11, AKAP17A,
AKAP19, AKAP3, AKAP8, AKAP9, AKIP1, AKIRIN1, AKIRIN2, AKNAD1, AKR1A1, AKR1D1, AKR1E2, AKR7A2, AKT2, ALAD, ALAS1, ALDH16A1, ALDH1A2, ALDH1B1, ALDH1L2, ALDH4A1, ALDH5A1, ALDOA, ALG1, ALG10, ALG10B,
ALG11, ALG12, ALG2, ALG3, ALG5, ALG6, ALG8, ALKBH1, ALKBH2, ALKBH3, ALKBH4, ALKBH5, ALKBH8, ALLC, ALMS1, ALOX5, ALPL, ALX4, ALYREF, AMACR, AMD1, AMDHD2, AMIGO2, AMN1, AMPD3,
AMZ2, ANAPC15, ANAPC16, ANAPC2, ANAPC4, ANAPC5, ANG, ANGEL2, ANGPTL6, ANK2, ANKEF1, ANKH, ANKHD1, ANKHD1-EIF4EBP3, ANKIB1, ANKLE2, ANKMY2, ANKRA2, ANKRD10, ANKRD11, ANKRD13A, ANKRD13B, ANKRD13C, ANKRD13C-DT, ANKRD13D,
ANKRD16, ANKRD17, ANKRD23, ANKRD24, ANKRD28, ANKRD31, ANKRD33B, ANKRD34A, ANKRD35, ANKRD36, ANKRD39, ANKRD40, ANKRD42, ANKRD46, ANKRD49, ANKRD50, ANKRD52, ANKRD54, ANKRD6, ANKRD7, ANKS1A, ANKS3, ANLN, ANO5, ANO6,
ANO7, ANO8, ANP32A, ANP32B, ANP32E, ANPEP, ANTKMT, ANTXR1, ANTXRL, ANXA11, ANXA2, ANXA2R, ANXA4, ANXA6, ANXA7, AOPEP, AP1AR, AP1B1, AP1G1, AP1G2, AP1S1, AP1S2, AP2A1, AP2A2, AP2B1,
AP2M1, AP2S1, AP3B1, AP3M1, AP3S2, AP4B1, AP4E1, AP4M1, AP4S1, AP5B1, AP5M1, AP5S1, AP5Z1, APAF1, APBA3, APBB2, APBB3, APC, APC2, APEH, APEX1, APH1B, API5, APIP, APLN,
APLP2, APOBR, APOE, APOLD1, APOM, APPBP2, APPL2, APRT, APTX, AQP3, AQP4, AQP6, AQR, AR, ARAP1, ARAP3, ARB2A, ARCN1, AREG, AREL1, ARF1, ARF5, ARF6, ARFGAP1, ARFGAP2,
ARFGAP3, ARFGEF1, ARFGEF2, ARFIP1, ARFIP2, ARFRP1, ARGLU1, ARHGAP1, ARHGAP11B, ARHGAP12, ARHGAP18, ARHGAP21, ARHGAP22, ARHGAP26, ARHGAP28, ARHGAP4, ARHGDIA, ARHGEF1, ARHGEF10, ARHGEF11, ARHGEF12, ARHGEF16, ARHGEF17, ARHGEF18, ARHGEF25,
ARHGEF3, ARHGEF37, ARHGEF7, ARID1A, ARID1B, ARID2, ARID3A, ARID3B, ARID4A, ARID4B, ARID5A, ARIH1, ARIH2, ARK2N, ARL14EP, ARL15, ARL16, ARL2, ARL2-SNX15, ARL2BP, ARL3, ARL4A, ARL5A, ARL5B, ARL6IP1,
ARL6IP5, ARL6IP6, ARL8A, ARL8B, ARMC1, ARMC10, ARMC6, ARMC7, ARMH1, ARMH3, ARPC1A, ARPC1B, ARPC2, ARPC3, ARPC4, ARPC4-TTLL3, ARPC5, ARPC5L, ARPP19, ARRB1, ARRB2, ARRDC1, ARRDC2, ARRDC3, ART5,
ARV1, ARVCF, ASAH2B, ASAP2, ASAP3, ASB13, ASB16, ASB3, ASB6, ASB7, ASB8, ASCC2, ASCC3, ASDURF, ASF1A, ASH1L, ASH2L, ASIC4, ASL, ASMTL, ASNS, ASNSD1, ASPH, ASPHD2, ASPNAT,
ASPSCR1, ASRGL1, ASS1, ASTL, ASXL1, ASXL2, ATAD2, ATAD2B, ATAD3A, ATAD3B, ATAD5, ATAT1, ATF1, ATF2, ATF3, ATF4, ATF5, ATF6, ATF6B, ATF7, ATF7-NPFF, ATF7IP, ATF7IP2, ATG10, ATG12,
ATG13, ATG14, ATG16L2, ATG2A, ATG3, ATG4A, ATG4B, ATG4C, ATG4D, ATG5, ATG7, ATIC, ATL2, ATN1, ATP10D, ATP11A, ATP11B, ATP11C, ATP13A1, ATP13A2, ATP13A3, ATP13A4, ATP1B1, ATP1B3, ATP2A2,
ATP2A3, ATP2B1, ATP2B4, ATP2C1, ATP5F1A, ATP5F1B, ATP5F1D, ATP5F1E, ATP5MC1, ATP5ME, ATP5MF-PTCD1, ATP5MK, ATP5PB, ATP5PD, ATP5PF, ATP5PO, ATP6AP1, ATP6AP1L, ATP6V0A1, ATP6V0A2, ATP6V0B, ATP6V0C, ATP6V0D1, ATP6V0E1, ATP6V1A,
ATP6V1B2, ATP6V1C1, ATP6V1D, ATP6V1E1, ATP6V1F, ATP6V1G1, ATP6V1G2, ATP6V1G2-DDX39B, ATP6V1H, ATP7A, ATP7B, ATP8A1, ATP8B2, ATP8B3, ATP9B, ATPAF2, ATPSCKMT, ATR, ATRAID, ATRIP, ATRN, ATXN1, ATXN10, ATXN1L, ATXN2,
ATXN2L, ATXN3, ATXN7, ATXN7L1, ATXN7L2, ATXN7L3, ATXN7L3B, AUNIP, AUP1, AURKA, AURKAIP1, AURKC, AVEN, AVIL, AVL9, AVPI1, AVPR2, AXDND1, AZI2, AZIN1, AZIN2, AZU1, B2M, B3GALNT2, B3GALT4,
B3GALT6, B3GAT3, B3GNT2, B4GALT1, B4GALT3, B4GALT5, B4GALT7, B4GAT1, B9D1, BABAM1, BACE1, BACH2, BAD, BAG1, BAG2, BAG3, BAG4, BAG6, BAHCC1, BAIAP2, BAIAP2L1, BAIAP3, BAK1, BAMBI, BANF1,
BANP, BAP1, BAP18, BARHL1, BAX, BAZ1B, BAZ2A, BAZ2B, BBIP1, BBLN, BBOF1, BBS1, BBS10, BBS4, BBS9, BBX, BCAP31, BCAR3, BCAS2, BCAT1, BCAT2, BCDIN3D, BCKDK, BCL11A, BCL2L1,
BCL2L12, BCL2L13, BCL2L2, BCL3, BCL6, BCL6B, BCL7A, BCL7B, BCL7C, BCL9L, BCLAF1, BCOR, BCORL1, BCR, BDP1, BECN1, BEND3, BET1, BET1L, BEX4, BFAR, BFSP1, BHLHA9, BHLHE40, BICD1,
BICD2, BICRA, BICRAL, BIN3, BIRC2, BIRC5, BIRC6, BIVM-ERCC5, BKGD, BLCAP, BLM, BLMH, BLOC1S1, BLOC1S3, BLOC1S4, BLOC1S5, BLOC1S5-TXNDC5, BLOC1S6, BLTP2, BLTP3A, BLTP3B, BLVRA, BLZF1, BMF, BMI1,
BMP1, BMP2K, BMP8B, BMPR1A, BMS1, BNIP1, BNIP2, BNIP3L, BNIPL, BOD1, BOD1L1, BOLA1, BOLA3, BOP1, BORA, BORCS5, BORCS7, BORCS7-ASMT, BORCS8, BPGM, BPHL, BPNT2, BPTF, BRAF, BRAP,
BRCA2, BRCC3, BRD10, BRD2, BRD3, BRD3OS, BRD7, BRD9, BRF2, BRI3, BRIX1, BRK1, BRMS1L, BROX, BRPF1, BRPF3, BRSK1, BRSK2, BRWD3, BSDC1, BSG, BSN, BST2, BTAF1, BTBD1,
BTBD10, BTBD19, BTBD2, BTBD7, BTBD9, BTF3, BTF3L4, BTG1, BTG2, BTG3, BTK, BTNL9, BTRC, BUB1B, BUB3, BUD13, BUD31, BYSL, BZW1, BZW2, C10orf53, C11orf21, C11orf24, C11orf65, C11orf68,
C11orf71, C11orf96, C11orf98, C12orf57, C14orf119, C14orf93, C15orf40, C15orf61, C16orf46, C16orf86, C16orf95, C17orf100, C17orf113, C17orf58, C17orf75, C18orf21, C18orf32, C18orf54, C19orf12, C19orf25, C19orf38, C19orf44, C19orf47, C19orf48P, C19orf53,
C19orf67, C19orf73, C19orf84, C1GALT1C1L, C1orf105, C1orf122, C1orf159, C1orf174, C1orf232, C1orf50, C1orf52, C1orf53, C1orf74, C1QBP, C1QL1, C1QL4, C1QTNF6, C1RL, C2, C21orf58, C21orf91, C22orf46P, C2CD2, C2CD2L, C2CD3,
C2CD5, C2orf15, C2orf68, C2orf69, C2orf76, C2orf81, C2orf92, C3orf38, C3orf86P, C4orf33, C4orf46, C5orf15, C5orf22, C5orf24, C5orf34, C5orf63, C6orf120, C6orf136, C6orf47, C6orf52, C6orf62, C6orf89, C8G, C8orf33, C8orf44,
C8orf58, C8orf76, C8orf82, C8orf88, C9, C9orf85, CA11, CA13, CA2, CA8, CAAP1, CAB39, CAB39L, CABIN1, CABLES2, CACNA1G, CACNB1, CACNG7, CACTIN, CACYBP, CAD, CADM4, CAGE1, CALB1, CALB2,
CALCOCO1, CALCOCO2, CALM1, CALM2, CALM3, CALML4, CALR, CALR3, CALU, CAMK2G, CAMK2N1, CAMKK1, CAMKMT, CAMLG, CAMSAP1, CAMSAP2, CAMTA1, CAMTA2, CAND1, CANT1, CANX, CAP1, CAPG, CAPN10, CAPN14,
CAPN15, CAPN7, CAPNS1, CAPRIN1, CAPRIN2, CAPS2, CAPZA1, CAPZB, CARD19, CARD8, CARD9, CARHSP1, CARINH, CARM1, CARMIL1, CARMIL2, CARNMT1, CARS1, CARS2, CASKIN2, CASP2, CASP3, CASP6, CASP8, CASP9,
CAST, CASTOR2, CAT, CATSPERD, CATSPERE, CATSPERG, CATSPERQ, CBARP, CBFA2T2, CBFA2T3, CBFB, CBL, CBLC, CBLL1, CBLN1, CBLN3, CBX2, CBX3, CBX4, CBX6, CBX7, CBX8, CBY1, CC2D1A, CC2D1B,
CCAR2, CCDC102A, CCDC102B, CCDC106, CCDC107, CCDC116, CCDC117, CCDC12, CCDC120, CCDC121, CCDC124, CCDC125, CCDC126, CCDC127, CCDC134, CCDC137, CCDC138, CCDC14, CCDC146, CCDC148, CCDC15, CCDC150, CCDC152, CCDC157, CCDC163,
CCDC169, CCDC171, CCDC174, CCDC183, CCDC184, CCDC188, CCDC194, CCDC22, CCDC25, CCDC28A, CCDC28A-AS1, CCDC28B, CCDC3, CCDC40, CCDC43, CCDC57, CCDC59, CCDC6, CCDC66, CCDC69, CCDC7, CCDC71, CCDC71L, CCDC77, CCDC78,
CCDC8, CCDC80, CCDC82, CCDC83, CCDC85B, CCDC85C, CCDC86, CCDC87, CCDC88A, CCDC9, CCDC90B, CCDC91, CCDC92, CCDC97, CCHCR1, CCL27, CCM2, CCN1, CCNA1, CCNA2, CCNB1, CCNC, CCND1, CCND2, CCND3,
CCNDBP1, CCNE1, CCNE2, CCNF, CCNG2, CCNH, CCNI, CCNL1, CCNL2, CCNO, CCNT1, CCNT2, CCNY, CCP110, CCRL2, CCS, CCSAP, CCSER2, CCT4, CCT5, CCT6A, CCT6B, CCT7, CCT8, CCZ1,
CCZ1B, CD14, CD151, CD164, CD274, CD2AP, CD2BP2, CD320, CD33, CD3D, CD3G, CD46, CD55, CD58, CD59, CD63, CD72, CD81, CD8A, CD99, CD99L2, CDA, CDADC1, CDAN1, CDC123,
CDC16, CDC20, CDC23, CDC25A, CDC25B, CDC25C, CDC26, CDC34, CDC37, CDC37L1, CDC40, CDC42, CDC42BPA, CDC42BPB, CDC42BPG, CDC42EP1, CDC42EP4, CDC42SE1, CDC45, CDC50A, CDC73, CDCA2, CDCA3, CDCA4, CDCA5,
CDCA7, CDCA8, CDH15, CDH24, CDHR2, CDHR3, CDIN1, CDIPT, CDK1, CDK10, CDK11A, CDK11B, CDK12, CDK13, CDK17, CDK2, CDK20, CDK2AP2, CDK4, CDK5, CDK5R1, CDK5RAP1, CDK5RAP2, CDK6, CDK8,
CDK9, CDKL1, CDKL3, CDKN1C, CDKN2AIP, CDKN2C, CDKN2D, CDKN3, CDNF, CDR2, CDS1, CDT1, CDV3, CEACAM5, CEACAM7, CEBPA, CEBPB, CEBPZ, CEBPZOS, CELF1, CELF3, CELF5, CELF6, CELSR3, CEMP1,
CEND1, CENPA, CENPBD1P, CENPC, CENPE, CENPF, CENPH, CENPK, CENPL, CENPM, CENPO, CENPP, CENPQ, CENPS, CENPT, CENPU, CENPV, CENPW, CEP104, CEP120, CEP131, CEP135, CEP162, CEP170, CEP170B,
CEP19, CEP192, CEP290, CEP295, CEP350, CEP43, CEP44, CEP55, CEP57, CEP57L1, CEP63, CEP68, CEP72, CEP76, CEP83, CEP85, CEP95, CERS2, CERT1, CES2, CETN1, CETN3, CFAP184, CFAP20, CFAP210,
CFAP221, CFAP276, CFAP298, CFAP298-TCP10L, CFAP410, CFAP418, CFAP43, CFAP57, CFAP61, CFAP68, CFAP69, CFAP74, CFAP96, CFAP97, CFAP97D1, CFAP99, CFDP1, CFL1, CFL2, CFLAR, CGGBP1, CHAC1, CHAF1A, CHAF1B, CHAMP1,
CHAT, CHCHD1, CHCHD2, CHCHD3, CHCHD4, CHCHD5, CHCHD6, CHCHD7, CHCT1, CHD1, CHD1L, CHD2, CHD4, CHD9, CHEK2, CHERP, CHFR, CHID1, CHKA, CHLSN, CHML, CHMP1A, CHMP1B, CHMP2A, CHMP2B,
CHMP3, CHMP4B, CHMP4C, CHMP5, CHMP6, CHP1, CHPF, CHPF2, CHPT1, CHRAC1, CHRNB2, CHRND, CHST2, CHSY1, CHTF8, CHTOP, CIAO1, CIAO2A, CIAO2B, CIAO3, CIAPIN1, CIB1, CIB2, CIC, CILK1,
CIMIP5, CINP, CIP2A, CIPC, CIRBP, CIRSR, CISD1, CISD2, CISD3, CISH, CITED2, CITED4, CIZ1, CKAP2, CKAP5, CKB, CKLF, CKLF-CMTM1, CKS1B, CKS2, CLASP1, CLASP2, CLASRP, CLBA1, CLCC1,
CLCF1, CLCN2, CLCN3, CLCN5, CLCN6, CLCN7, CLCNKA, CLDN5, CLDN6, CLDND1, CLEC16A, CLGN, CLHC1, CLIC1, CLIC4, CLINT1, CLIP1, CLIP2, CLK3, CLN3, CLN5, CLN6, CLN8, CLNS1A, CLOCK,
CLP1, CLPP, CLPTM1L, CLPX, CLSPN, CLTA, CLTB, CLTC, CLTCL1, CLUH, CLYBL, CMC1, CMC4, CMIP, CMTM6, CMTM8, CMTR1, CMTR2, CNBD2, CNBP, CNDP2, CNEP1R1, CNGA4, CNIH2, CNIH3,
CNIH4, CNKSR3, CNN1, CNNM2, CNNM3, CNOT1, CNOT10, CNOT11, CNOT12, CNOT2, CNOT3, CNOT4, CNOT6, CNOT6L, CNOT7, CNOT8, CNOT9, CNP, CNPPD1, CNPY3, CNPY4, CNST, CNTD1, CNTNAP1, CNTNAP2,
CNTRL, COA1, COA3, COA4, COA5, COA6, COA7, COA8, COASY, COCH, COG1, COG2, COG3, COG4, COG5, COG7, COG8, COIL, COL16A1, COL8A2, COLEC11, COLEC12, COLGALT2, COMMD1, COMMD10,
COMMD2, COMMD3, COMMD3-BMI1, COMMD5, COMMD6, COMMD8, COMMD9, COMT, COMTD1, COPA, COPB2, COPE, COPG1, COPG2, COPS2, COPS3, COPS4, COPS5, COPS6, COPS7A, COPS7B, COPS8, COPS9, COPZ1, COQ10A,
COQ3, COQ4, COQ9, CORO1B, CORO1C, CORO2A, CORO7, CORO7-PAM16, COTL1, COX10, COX15, COX16, COX17, COX18, COX19, COX20, COX5A, COX5B, COX8A, COXFA4, COXFA4L2, COXFA4L3, CPAP, CPD, CPEB2,
CPEB3, CPEB4, CPED1, CPLANE2, CPLX2, CPNE1, CPNE7, CPNE8, CPOX, CPPED1, CPSF1, CPSF2, CPSF3, CPSF4, CPSF6, CPSF7, CPTP, CPZ, CRABP2, CRADD, CRAMP1, CRAT, CRB2, CRBN, CREB1,
CREB3, CREB3L4, CREBBP, CREBL2, CREBRF, CREG1, CRELD1, CRELD2, CREM, CRIPAK, CRISPLD2, CRK, CRKL, CRLF1, CRLF3, CRLS1, CROT, CRPPA, CRTAP, CRTC1, CRTC2, CRTC3, CRYBG1, CRYBG2, CRYM,
CRYZ, CRYZL1, CSAD, CSAG1, CSGALNACT2, CSK, CSKMT, CSNK1A1, CSNK1E, CSNK1G1, CSNK1G2, CSNK1G3, CSNK2A1, CSNK2A2, CSNK2B, CSPG4, CSPG5, CSPP1, CSRNP2, CST3, CSTB, CSTF1, CSTF2, CSTF2T, CSTF3,
CSTPP1, CTBP2, CTBS, CTC1, CTCF, CTCFL, CTDNEP1, CTDP1, CTDSP1, CTDSP2, CTDSPL, CTDSPL2, CTF1, CTHRC1, CTNNB1, CTNS, CTR9, CTSA, CTSB, CTSC, CTTN, CTTNBP2NL, CTU1, CTU2, CTXN1,
CUEDC2, CUL2, CUL3, CUL4A, CUL4B, CUL7, CUL9, CUTA, CUX1, CWC15, CWC22, CWC25, CWC27, CWF19L1, CXCL2, CXorf58, CXXC4, CXXC5, CYB561, CYB561A3, CYB561D1, CYB561D2, CYB5D2, CYB5R1, CYB5R4,
CYB5R5, CYBA, CYBC1, CYBRD1, CYC1, CYCS, CYLD, CYP1A1, CYP20A1, CYP2E1, CYP2R1, CYP46A1, CYP4V2, CYREN, CYRIB, CYSRT1, CYTH1, CYTH2, CYTH3, CYTL1, CZIB, DAB1, DAGLB, DAO, DAP,
DAPK3, DARS2, DAXX, DAZAP1, DBF4, DBI, DBNDD1, DBNDD2, DBNL, DBP, DBT, DCAF11, DCAF13, DCAF15, DCAF16, DCAF17, DCAF5, DCAF7, DCAF8, DCAKD, DCBLD2, DCLRE1A, DCLRE1B, DCP1A, DCP1B,
DCPH1, DCTN1, DCTN3, DCTN4, DCTN5, DCTN6, DCUN1D2, DCUN1D3, DCUN1D4, DCUN1D5, DCXR, DDB1, DDI2, DDIT3, DDIT4, DDN, DDOST, DDX1, DDX18, DDX19A, DDX19B, DDX21, DDX23, DDX25, DDX27,
DDX31, DDX39A, DDX39B, DDX3X, DDX42, DDX46, DDX47, DDX49, DDX50, DDX51, DDX54, DDX55, DDX56, DDX59, DDX6, DEAF1, DECR1, DECR2, DEDD, DEF6, DEFA6, DEK, DELE1, DENND11, DENND1B,
DENND2B, DENND4A, DENND4B, DENND4C, DENND5A, DENND6A, DENND6B, DENR, DEPDC1, DEPDC1B, DEPDC4, DEPDC5, DEPDC7, DEPP1, DERL1, DERL2, DERPC, DESI1, DESI2, DET1, DEXI, DFFA, DFFB, DGAT1, DGCR2,
DGCR6L, DGCR8, DGKA, DGKE, DGKQ, DGLUCY, DGUOK, DHCR24, DHCR7, DHDDS, DHFR, DHPS, DHRS1, DHRS11, DHRS12, DHRS13, DHRS3, DHTKD1, DHX16, DHX30, DHX33, DHX34, DHX35, DHX36, DHX38,
DHX40, DHX57, DHX58, DHX8, DHX9, DIAPH1, DIAPH3, DIDO1, DIMT1, DIO1, DIP2A, DIP2B, DIPK1A, DIPK1B, DIPK2A, DIRAS3, DIS3, DIS3L2, DISP2, DISP3, DIXDC1, DKKL1, DLC1, DLEU1, DLG2,
DLG4, DLG5, DLGAP4, DLL1, DLL3, DLL4, DLST, DLX1, DLX2, DLX3, DLX4, DLX5, DMAC2L, DMAP1, DMC1, DMGDH, DMTF1, DMWD, DMXL2, DNA2, DNAAF1, DNAAF19, DNAAF3, DNAAF5, DNAAF6,
DNAAF8, DNAAF9, DNAH2, DNAH8, DNAI4, DNAJA1, DNAJA2, DNAJA3, DNAJB1, DNAJB11, DNAJB12, DNAJB14, DNAJB2, DNAJB4, DNAJB6, DNAJB9, DNAJC1, DNAJC10, DNAJC11, DNAJC14, DNAJC16, DNAJC17, DNAJC19, DNAJC2, DNAJC21,
DNAJC24, DNAJC25, DNAJC25-GNG10, DNAJC27, DNAJC28, DNAJC3, DNAJC30, DNAJC6, DNAJC8, DNASE1, DNER, DNLZ, DNM1, DNM1L, DNM3, DNMT1, DNMT3A, DNMT3B, DNPH1, DNTTIP1, DNTTIP2, DOCK11, DOCK2, DOCK4, DOCK7,
DOCK8, DOCK9, DOHH, DOK1, DOLK, DONSON, DOP1A, DOP1B, DORIP1, DOT1L, DPCD, DPF1, DPH1, DPH2, DPH3, DPH5, DPH6, DPH7, DPM1, DPM2, DPM3, DPP3, DPP7, DPP8, DPP9,
DPY19L3, DPY19L4, DPY30, DR1, DRAM1, DRAM2, DRAP1, DRC10, DRC4, DRC5, DRC8, DRC9, DRG1, DRG2, DRGX, DROSHA, DSC2, DSCC1, DSG2, DSN1, DST, DSTN, DSTYK, DTD1, DTD2,
DTWD1, DTWD2, DTX3L, DTX4, DTYMK, DUS1L, DUS3L, DUS4L, DUSP1, DUSP10, DUSP12, DUSP14, DUSP16, DUSP4, DUSP5, DUSP7, DUSP8, DUT, DVL1, DVL2, DVL3, DXO, DYM, DYNC1I1, DYNC1I2,
DYNC1LI1, DYNC2I1, DYNC2I2, DYNC2LI1, DYNLL1, DYNLL2, DYNLRB1, DYNLRB2, DYNLT1, DYNLT2, DYNLT2B, DYNLT3, DYNLT4, DYRK1A, DYRK1B, DYRK3, DZIP3, E2F2, E2F3, E2F4, E2F5, E2F6, E2F7, E2F8, E4F1,
EAF1, EAPP, EARS2, EBAG9, EBF1, EBNA1BP2, ECD, ECE1, ECHDC3, ECI2, ECPAS, ECSIT, EDARADD, EDC3, EDC4, EDEM1, EDEM3, EDF1, EEA1, EED, EEF1A1, EEF1AKMT2, EEF1AKMT4-ECE2, EEF1B2, EEF1D,
EEF1G, EEF2, EEF2K, EEFSEC, EEIG1, EEIG2, EEPD1, EFCAB11, EFCAB14, EFCAB6, EFCAB7, EFEMP2, EFHB, EFHC1, EFHD2, EFL1, EFNA1, EFNA4, EFNB2, EFR3B, EGFL7, EGLN2, EGLN3, EGR1, EGR3,
EGR4, EHBP1, EHBP1L1, EHD1, EHD2, EHD3, EHHADH, EHMT1, EHMT2, EIF1, EIF1AD, EIF1B, EIF2A, EIF2AK1, EIF2AK2, EIF2AK4, EIF2B1, EIF2B2, EIF2B4, EIF2B5, EIF2D, EIF2S1, EIF2S2, EIF3A, EIF3B,
EIF3D, EIF3F, EIF3G, EIF3H, EIF3I, EIF3J, EIF3K, EIF3L, EIF3M, EIF4A1, EIF4A2, EIF4EBP1, EIF4EBP2, EIF4ENIF1, EIF4G1, EIF4G2, EIF4G3, EIF4H, EIF5A2, EIF5B, EIF6, EIPR1, ELAC1, ELAC2, ELANE,
ELAPOR1, ELAPOR2, ELAVL1, ELAVL3, ELF1, ELF2, ELK1, ELK3, ELK4, ELL, ELMOD2, ELMOD3, ELOA, ELOB, ELOC, ELOF1, ELOVL1, ELOVL2, ELOVL5, ELOVL6, ELP1, ELP2, ELP4, ELP5, ELP6,
EMC1, EMC10, EMC2, EMC3, EMC4, EMC7, EMC8, EMC9, EMD, EME1, EME2, EMG1, EMILIN2, EML2, EML3, EML5, EML6, EMP2, EMP3, EMSY, EN2, ENDOD1, ENDOV, ENGASE, ENKD1,
ENO1, ENO3, ENOPH1, ENOSF1, ENOX2, ENPP3, ENTPD2, ENTPD4, ENTPD5, ENTPD6, ENTR1, ENTREP3, ENY2, EOGT, EOLA2, EP300, EP400, EP400P1, EPB41, EPB41L2, EPB41L4A, EPB41L4B, EPC1, EPC2, EPHB3,
EPHB4, EPHB6, EPM2A, EPM2AIP1, EPN1, EPOR, EPRS1, EPS15, EPS15L1, EPS8, ERAL1, ERAP1, ERBB2, ERBIN, ERCC1, ERCC3, ERCC4, ERCC5, ERCC6L2, ERF, ERGIC1, ERGIC3, ERH, ERI2, ERI3,
ERLEC1, ERLIN2, ERMAP, ERMARD, ERMP1, ERO1A, ERO1B, ERP29, ERP44, ERRFI1, ERV3-1, ERVK3-1, ESAM, ESCO1, ESD, ESF1, ESPL1, ESR1, ESR2, ESRRA, ESYT1, ETF1, ETFA, ETFB, ETFDH,
ETHE1, ETNK1, ETV2, ETV3, ETV5, EVI5, EWSR1, EXD1, EXD2, EXD3, EXO1, EXOC1, EXOC2, EXOC3, EXOC3L1, EXOC3L2, EXOC3L4, EXOC4, EXOC5, EXOC7, EXOC8, EXOSC1, EXOSC10, EXOSC3, EXOSC4,
EXOSC6, EXOSC8, EXT1, EXTL2, EXTL3, EYA3, EZH2, EZR, F2R, F2RL3, F8, FAABTP, FAAP20, FADD, FADS2, FAF1, FAF2, FAH, FAHD2A, FAM110A, FAM111A, FAM114A2, FAM117B, FAM120A, FAM120AOS,
FAM131A, FAM131C, FAM133B, FAM13A, FAM149B1, FAM156A, FAM161B, FAM162A, FAM168A, FAM168B, FAM171A2, FAM174C, FAM187A, FAM193A, FAM193B, FAM199X, FAM20B, FAM216A, FAM218A, FAM219A, FAM221B, FAM222A, FAM222B, FAM227A, FAM227B,
FAM228B, FAM234A, FAM241A, FAM241B, FAM24B, FAM32A, FAM3B, FAM3C, FAM43A, FAM47E, FAM53C, FAM76A, FAM76B, FAM78A, FAM78B, FAM89A, FAM89B, FAM8A1, FAM91A1, FAN1, FANCA, FANCB, FANCC, FANCD2, FANCE,
FANCG, FANCI, FANCL, FANCM, FAR1, FAR2, FARP2, FARS2, FARSA, FASN, FASTK, FASTKD1, FASTKD4, FASTKD5, FAT1, FBF1, FBH1, FBLN2, FBLN7, FBRS, FBRSL1, FBXL12, FBXL13, FBXL14, FBXL16,
FBXL17, FBXL18, FBXL19, FBXL2, FBXL4, FBXL5, FBXL6, FBXL8, FBXL9P, FBXO11, FBXO15, FBXO21, FBXO22, FBXO25, FBXO27, FBXO28, FBXO3, FBXO30, FBXO31, FBXO32, FBXO34, FBXO36, FBXO38, FBXO4, FBXO42,
FBXO45, FBXO46, FBXO48, FBXO5, FBXO6, FBXO7, FBXW11, FBXW2, FBXW5, FBXW7, FBXW8, FBXW9, FCF1, FCHO1, FCHO2, FCHSD1, FCHSD2, FDFT1, FDPS, FDX1, FDX2, FDXACB1, FDXR, FEM1A, FEM1B,
FEN1, FERMT3, FERRY3, FEV, FGD4, FGD6, FGF18, FGF2, FGF22, FGF5, FGF9, FGFR1OP2, FGFR2, FGFR4, FGFRL1, FGGY, FH, FHIP1A, FHIP1B, FHIP2A, FHIT, FHL3, FHOD1, FIBCD1, FIBP,
FIRRM, FIS1, FITM2, FIZ1, FKBP10, FKBP14, FKBP1A, FKBP2, FKBP4, FKBP7, FKBP8, FKBP9, FKBPL, FKRP, FLAD1, FLCN, FLII, FLNC, FLOT1, FLOT2, FLT3LG, FLVCR1, FLVCR2, FLYWCH2, FMC1,
FMNL1, FMNL2, FMO5, FMR1, FMR1NB, FN3K, FNBP1, FNBP1L, FNBP4, FNDC11, FNDC3B, FNDC8, FNIP1, FNIP2, FNTA, FOLR3, FOS, FOSL1, FOSL2, FOXA1, FOXA3, FOXD1, FOXD3, FOXH1, FOXJ1,
FOXJ2, FOXJ3, FOXK2, FOXL2, FOXL2NB, FOXM1, FOXN2, FOXO1, FOXO3, FOXO4, FOXO6, FOXP1, FOXP4, FOXRED1, FOXRED2, FRA10AC1, FRAT1, FRAT2, FRG1, FRMD1, FRMD4A, FRMD8, FRRS1, FRS2, FRS3,
FSAF1, FSCN1, FSD1L, FSIP1, FSIP2, FTH1, FTL, FTO, FTSJ3, FUBP1, FUBP3, FUCA1, FUCA2, FUNDC1, FUNDC2, FUS, FUT4, FUZ, FXYD3, FXYD5, FXYD6, FXYD7, FYCO1, FYRD1, FYTTD1,
FZD1, FZD2, FZD4, FZD5, FZD7, FZD8, FZD9, FZR1, G0S2, G2E3, G3BP1, G3BP2, G6PC3, G6PD, GAA, GAB1, GABARAP, GABARAPL1, GABARAPL2, GABBR1, GABPA, GABPB1, GABPB2, GABRE, GADD45A,
GADD45B, GADD45G, GADD45GIP1, GAK, GALE, GALK2, GALM, GALNS, GALNT1, GALNT10, GALNT11, GALNT2, GALNT4, GALNT7, GALR2, GALT, GAMT, GAN, GANAB, GANC, GAPDH, GAPVD1, GAR1, GAREM1, GAREM2,
GARIN5A, GARNL3, GARRE1, GART, GAS2, GAS2L1, GAS2L3, GATA1, GATA2, GATA5, GATAD1, GATAD2A, GATAD2B, GATB, GATC, GATD1, GATM, GBA1, GBA2, GCAT, GCC1, GCC2, GCDH, GCFC2, GCHFR,
GCLM, GCN1, GDAP1, GDAP2, GDE1, GDF11, GDF15, GDF5, GDF9, GDPD5, GDPGP1, GEMIN5, GEMIN6, GEMIN7, GEMIN8, GEN1, GET1, GET4, GFER, GFI1B, GFM1, GFM2, GFOD1, GFOD2, GFRA2,
GFUS, GFY, GGA1, GGA2, GGA3, GGACT, GGCT, GGNBP2, GGPS1, GGT7, GHDC, GHITM, GID4, GID8, GIGYF1, GIGYF2, GIN1, GINS1, GINS4, GIPC1, GIPC2, GIT1, GIT2, GJC2, GK,
GK5, GLA, GLB1, GLB1L, GLCCI1, GLCE, GLE1, GLI4, GLIPR1L1, GLIS1, GLIS2, GLMN, GLO1, GLRA1, GLRX3, GLRX5, GLS, GLT8D1, GLT8D2, GLTP, GLTPD2, GLUD1, GLUL, GLYCTK, GLYR1,
GMCL1, GMDS, GMEB1, GMEB2, GMFG, GMNN, GMPPA, GMPR, GMPR2, GMPS, GNA11, GNA12, GNAI2, GNAI3, GNAQ, GNAS, GNAT2, GNAZ, GNB1, GNB1L, GNB2, GNE, GNG10, GNG3, GNG5,
GNL1, GNL2, GNL3L, GNPAT, GNPDA1, GNPDA2, GNPTAB, GNPTG, GNS, GOLGA1, GOLGA3, GOLGA4, GOLGA7, GOLGA8A, GOLGB1, GOLIM4, GOLM2, GOLPH3, GON7, GORAB, GOSR1, GOSR2, GOT2, GP1BB, GP6,
GPAA1, GPALPP1, GPANK1, GPAT3, GPATCH2, GPATCH2L, GPATCH3, GPATCH4, GPATCH8, GPBP1, GPBP1L1, GPC1, GPC2, GPC5, GPCPD1, GPHRA, GPHRB, GPI, GPIHBP1, GPKOW, GPN1, GPN2, GPR137, GPR146, GPR153,
GPR155, GPR157, GPR176, GPR180, GPR21, GPR3, GPR37, GPR63, GPRASP3, GPRC5B, GPRIN1, GPS1, GPS2, GPSM1, GPSM3, GPT2, GPX4, GRAMD1A, GRB10, GRB2, GRHL1, GRHPR, GRIFIN, GRIK3, GRIN2D
